Organism: Homo sapiens
Source: Enrichr library Cancer Cell Line Encyclopedia
Set type: genes highly expressed in a cancer cell line relative to other lines
Resource: https://portals.broadinstitute.org/ccle/home

Genes (259):
AADAT, AAK1, ABCC11, ABCC4, ACER1, ACP3, ACRV1, ACSM1, AFF3, AKAP5, ALDH4A1, ALOX15, AMD1, ANKRD29, AR, ARFGEF3, ARHGEF26, ATP8A2, ATPAF1, AZGP1, C11orf65, C11orf71, C19orf73, C1orf21, C22orf42,
C2orf72, C9orf152, CA13, CA4, CAB39L, CANT1, CBLN2, CCDC57, CCDC85A, CDH26, CDK19, CDYL2, CERT1, CLDND2, CNMD, CNNM1, CNTD1, COLCA1, CPLX3, CPT2, CRYM, CST2, CWH43, CYP11A1, CYP4F8,
DAPL1, DCAKD, DEFB132, DIO1, DLG2, DNAH5, DNAH8, DNASE1, DTWD2, EDA, EDARADD, EHHADH, ETFBKMT, ETV1, FAAH, FAM221B, FAM234B, FASN, FBXL17, FECH, FFAR2, FLJ35946, FOLH1, FPR3, FSIP1,
FYB2, FYRD1, GADD45G, GALK2, GBA2, GDF11, GDPD1, GFM1, GLYATL1, GNMT, GRPR, GUCY1A1, HID1, HMGCS2, HOMER2, HOXB13, HPN, HPSE2, HSD11B2, HSD17B4, IRX4, KCNRG, KLK15, KLK2, KLK3,
KLK4, LAMA3, LINC00161, LINC00471, LOC100127891, LOC100128098, LOC100131607, LOC100288432, LOC100289361, LOC100505676, LOC100507376, LOC100507403, LOC100507475, LOC100652972, LOC100653010, LOC145837, LOC255512, LOC285463, LOC339400, LOC728606, LONP2, LPAR3, LRFN2, LRRC75B, MAGEC1,
MAP9, MB, MCCC2, MCMDC2, MCTP2, MESP1, MGC14436, MIPOL1, MIR497HG, MMP20, MMP27, MPC2, MPHOSPH6, MSMB, MTARC1, MTERF4, MYBPC1, MYRIP, NCOA1, NETO1, NEURL1, NIPA2, NKX3-1, NOX1, NPY2R,
OAZ3, ORM1, ORM2, OTULINL, OVGP1, PATE2, PCA3, PDE8B, PDE9A, PEBP4, PEX10, PEX11A, PGC, PICK1, PLA2G2A, PLA2G4C, PLA2G4F, PLA2G5, PLA2G7, PLIN1, PPP1R1B, PPP3CA-DT, PRAC1, PRAC2, PRSS27,
PRUNE2, PSCA, PSMA5, PYCR3, RABEP2, RAI2, RDH11, RGS11, RIPOR2, RNF148, RNF41, RORC, RPRML, RPS6KA6, RTN4RL1, RWDD2A, SCGB1D2, SCGB2A1, SEC22C, SECISBP2L, SEMA3G, SFTPA2, SH3GL2, SLC22A23, SLC25A11,
SLC26A8, SLC30A4, SLC33A2, SLC36A1, SLC39A6, SLC44A4, SLC45A3, SLC4A4, SLCO2A1, SPDEF, SPECC1L, SPON2, SRGAP3, ST6GALNAC1, STK16, STX19, SULT2B1, TBX1, TBX3, TDRP, TEX11, TFEB, TMEFF2, TMEM100, TMEM45B,
TMEM79, TMPRSS2, TP53INP1, TRPV6, TTC36, TTC38, TTLL6, TUT7, UGT2B4, UNC80, UPK3A, UQCRB, USP43, USP54, USP9Y, VWA8, WDR24, WIF1, YIPF1, ZBBX, ZBTB16, ZG16B, ZNF132, ZNF180, ZNF226,
ZNF229, ZNF350, ZNF385B, ZNF471, ZNF473CR, ZNF577, ZNF615, ZNF677, ZNF75D

Gene list: MDAPCA2B PROSTATE
